Organism: Caenorhabditis elegans
Source: Gene Ontology annotations
Aspect: biological process
Evidence codes: IGI genetic interaction; IMP mutant phenotype

Genes annotated directly (8):
- stc-1 (Heat shock 70 kDa protein 13): involved in, IMP PMID:19165329
- pek-1 (Eukaryotic translation initiation factor 2-alpha kinase pek-1): involved in, IGI with hsf-1 PMID:23335331; IMP PMID:23335331
- hsp-110 (Heat shock protein 110): involved in, IMP PMID:19165329
- hsf-1 (Heat shock transcription factor hsf-1): involved in, IMP PMID:19165329; IGI with ire-1 PMID:23335331; IGI with pek-1 PMID:23335331; IMP PMID:23335331
- hsp-16.21 (SHSP domain-containing protein): involved in, IMP PMID:19165329
- dnj-19 (DNaJ domain (prokaryotic heat shock protein)): involved in, IMP PMID:19165329
- ire-1 (Serine/threonine-protein kinase;non-specific serine/threonine protein kinase): involved in, IGI with hsf-1 PMID:23335331; IMP PMID:23335331
- atf-6 (Transcription factor atf-6 homolog): involved in, IMP PMID:23335331

Further genes annotated to more specific terms (199):
abu-1, abu-10, abu-11, abu-15, abu-2, abu-4, abu-5, abu-6, abu-7, abu-8, abu-9, acl-12, acs-11, aip-1, appg-2, apy-1, arl-6, atfs-1, bca-1, bre-1, bus-5, C14B9.2, C36B7.6, C47E12.3, catp-3,
cbp-3, cdc-48.2, cdkr-3, cdr-4, ced-1, cht-1, ckb-2, ckb-4, clec-121, clec-67, clpp-1, cnx-1, col-109, col-89, crld-1, crt-1, cup-2, cutc-1, D2096.6, dcp-66, der-2, dhhc-10, dnj-1, dnj-26, dnj-27,
dnj-28, dnj-7, dpy-18, dsc-4, dve-1, ech-3, epi-1, erd-2.1, ero-1, F10C2.5, F18H3.4, F22E5.6, F32D8.7, F38B6.6, F41B4.3, F46C5.9, F48E8.4, F52B11.2, F54C8.7, F57B9.3, fbxa-60, fbxb-53, fipr-24, fis-2, flp-2,
frpr-11, gad-3, gale-1, gcn-2, ger-1, gfat-1, ggtb-1, gly-5, gst-1, gst-38, haf-1, hda-1, hrdl-1, hsp-16.1, hsp-16.11, hsp-16.41, hsp-16.48, hsp-16.49, hsp-3, hsp-4, hsp-6, hsp-60, hsp-70, hut-1, idpc-2,
idpc-5, idpp-9, ile-1, imp-2, irld-6, jamp-1, kgb-1, lec-8, let-607, lgmn-1, lin-40, lin-53, lips-11, lonp-1, mals-1, manf-1, mpdu-1, nas-38, nlp-28, nsf-1, ooc-5, ostb-1, pdi-1, pdi-2, pdi-6,
pept-2, pqn-16, pqn-2, pqn-54, pqn-57, pqn-71, pqn-74, pqn-76, pqn-78, pqn-79, pqn-90, pqn-91, R02D3.8, R07E5.7, R12E2.13, rer-1, rfgp-1, rfgp-2, rft-2, rnf-121, rrf-2, rtcb-1, sca-1, sdz-35, sec-11,
sec-12, sec-22, sel-1, sel-11, serp-1.1, serp-1.2, skn-1, snap-1, sox-2, spcs-1, spcs-2, spcs-3, sre-23, srp-7, T06D8.9, T09D3.3, T13C5.6, T14G8.3, T20D4.7, T24H7.2, tag-335, tag-353, tbb-6, tmbi-4, tmed-1,
tor-1, tor-2, ubc-13, ubl-5, ubxn-1, uggt-1, uggt-2, ulp-4, unc-68, vhp-1, vsra-1, warf-1, xbp-1, Y105E8A.2, Y38F1A.2, Y41C4A.11, Y41E3.8, Y54G2A.18, Y58A7A.5, Y5H2A.4, ZC168.2, ZC506.1, zip-3, ZK1307.8

GO term: response to topologically incorrect protein
Any process that results in a change in state or activity of a cell or an organism (in terms of movement, secretion, enzyme production, gene expression, etc.) as a result of a protein that is not folded in its correct three-dimensional structure.
Identifier: GO:0035966
Parent terms: is a response to stress
Child terms with annotated genes: response to unfolded protein (196); cellular response to topologically incorrect protein (199); response to misfolded protein (8)
